# Infantile-onset X-linked spinal muscular atrophy ORPHA:1145

Organism: Homo sapiens
Source: Enrichr library Orphanet Augmented 2021
Set type: genes associated with a disease
Resource: http://www.orphadata.org/

Genes (101):
- AAAS (aladin WD repeat nucleoporin)
- ACTG1 (actin gamma 1)
- ANKRD52 (ankyrin repeat domain 52)
- AP3D1 (adaptor related protein complex 3 subunit delta 1)
- ARHGDIA (Rho GDP dissociation inhibitor alpha)
- ATP13A1 (ATPase 13A1)
- ATP13A2 (ATPase cation transporting 13A2)
- ATXN2L (ataxin 2 like)
- BAG6 (BAG cochaperone 6)
- BOP1 (BOP1 ribosomal biogenesis factor)
- CCAR2 (cell cycle and apoptosis regulator 2)
- CDH24 (cadherin 24)
- CDK16 (cyclin dependent kinase 16)
- CHERP (calcium homeostasis endoplasmic reticulum protein)
- CIZ1 (CDKN1A interacting zinc finger protein 1)
- CPSF1 (cleavage and polyadenylation specific factor 1)
- CS (citrate synthase)
- CUL7 (cullin 7)
- DCTN1 (dynactin subunit 1)
- DDB1 (damage specific DNA binding protein 1)
- EDC3 (enhancer of mRNA decapping 3)
- EDC4 (enhancer of mRNA decapping 4)
- EEF2 (eukaryotic translation elongation factor 2)
- EIF3C (eukaryotic translation initiation factor 3 subunit C)
- EIF5A (eukaryotic translation initiation factor 5A)
- ELAC2 (elaC ribonuclease Z 2)
- GANAB (glucosidase II alpha subunit)
- GBF1 (golgi brefeldin A resistant guanine nucleotide exchange factor 1)
- GCN1 (GCN1 activator of EIF2AK4)
- GPS1 (G protein pathway suppressor 1)
- GTF3C1 (general transcription factor IIIC subunit 1)
- GTF3C5 (general transcription factor IIIC subunit 5)
- HCFC1 (host cell factor C1)
- HNRNPL (heterogeneous nuclear ribonucleoprotein L)
- HNRNPUL1 (heterogeneous nuclear ribonucleoprotein U like 1)
- HYOU1 (hypoxia up-regulated 1)
- ILF3 (interleukin enhancer binding factor 3)
- INTS1 (integrator complex subunit 1)
- KHSRP (KH-type splicing regulatory protein)
- KLC2 (kinesin light chain 2)
- LARP1 (La ribonucleoprotein 1, translational regulator)
- LLGL1 (LLGL scribble cell polarity complex component 1)
- LMNB2 (lamin B2)
- MLF2 (myeloid leukemia factor 2)
- MLLT1 (MLLT1 super elongation complex subunit)
- NACC1 (nucleus accumbens associated 1)
- NOC2L (NOC2 like nucleolar associated transcriptional repressor)
- NOMO1 (NODAL modulator 1)
- NONO (non-POU domain containing octamer binding)
- NUP188 (nucleoporin 188)
- PCNX3 (pecanex 3)
- PPP2R1A (protein phosphatase 2 scaffold subunit Aalpha)
- PPP2R5D (protein phosphatase 2 regulatory subunit B'delta)
- PPP5C (protein phosphatase 5 catalytic subunit)
- PRCC (proline rich mitotic checkpoint control factor)
- PRKCSH (PRKCSH beta subunit of glucosidase II)
- PRPF8 (pre-mRNA processing factor 8)
- PRRC2A (proline rich coiled-coil 2A)
- PRRC2B (proline rich coiled-coil 2B)
- PSMD3 (proteasome 26S subunit, non-ATPase 3)
- PTBP1 (polypyrimidine tract binding protein 1)
- PTOV1 (PTOV1 extended AT-hook containing adaptor protein)
- RANGAP1 (Ran GTPase activating protein 1)
- RAVER1 (ribonucleoprotein, PTB binding 1)
- RNF40 (ring finger protein 40)
- RPAP1 (RNA polymerase II associated protein 1)
- SCAF1 (SR-related CTD associated factor 1)
- SCRIB (scribble planar cell polarity protein)
- SEC16A (SEC16 homolog A, endoplasmic reticulum export factor)
- SEC24C (SEC24 homolog C, COPII component)
- SEC61A1 (SEC61 translocon subunit alpha 1)
- SGTA (small glutamine rich tetratricopeptide repeat co-chaperone alpha)
- SLC4A2 (solute carrier family 4 member 2)
- SMARCD1 (SWI/SNF related BAF chromatin remodeling complex subunit D1)
- SMG5 (SMG5 nonsense mediated mRNA decay factor)
- SMPD4 (sphingomyelin phosphodiesterase 4)
- SND1 (staphylococcal nuclease and tudor domain containing 1)
- SNRNP200 (small nuclear ribonucleoprotein U5 subunit 200)
- SPINDOC (spindlin interactor and repressor of chromatin binding)
- SREBF2 (sterol regulatory element binding transcription factor 2)
- SRRT (serrate, RNA effector molecule)
- STIP1 (stress induced phosphoprotein 1)
- STRN4 (striatin 4)
- SUPT5H (SPT5 homolog, DSIF elongation factor subunit)
- SYMPK (symplekin scaffold protein)
- TAF6 (TATA-box binding protein associated factor 6)
- TM9SF4 (transmembrane 9 superfamily member 4)
- TMEM201 (transmembrane protein 201)
- TNPO2 (transportin 2)
- TRIM28 (tripartite motif containing 28)
- TUBB (tubulin beta class I)
- U2AF2 (U2 small nuclear RNA auxiliary factor 2)
- UBA1 (ubiquitin like modifier activating enzyme 1)
- UBAP2L (ubiquitin associated protein 2 like)
- UBQLN4 (ubiquilin 4)
- UNC45A (unc-45 myosin chaperone A)
- USP5 (ubiquitin specific peptidase 5)
- VARS1 (valyl-tRNA synthetase 1)
- WDR6 (WD repeat domain 6)
- WIZ (WIZ zinc finger)
- ZMYM3 (zinc finger MYM-type containing 3)
